NR1I2 (nuclear receptor subfamily 1 group I member 2)
Homo sapiens, ChEA3, ARCHS4 co-expression library

Content: the 300 genes whose expression follows the factor's most closely across public RNA-seq samples

Co-expressed genes (300):
MOGAT2 CYP4F2 SLC28A1 CYP2C18 ABCG8 ALDOB CDHR5 CDHR2 HNF4A CES2 PRAP1 GBA3 MAT1A SLC39A5 MYO1A KHK CREB3L3 SLC2A2 CYP4F12 CYP2A6 MTTP SLC22A7 ITIH1 CYP2C9 PCK1
ADH6 PLG ITIH4 F9 BTNL3 C8A FABP1 MEP1A ADH1C PCK2 AMN EPS8L3 HAO1 C3P1 AGXT CLRN3 TM6SF2 SELENOP OTC C8B CPB2 TMIGD1 FTCD AFM PHGR1
PROC TDO2 XPNPEP2 ENTPD5 GYS2 CLCA1 CYP8B1 DPYS SERPINC1 ENPEP LGALS4 CYP4A22 SLC5A1 MISP F12 PBLD HRG SLC25A47 MTND4P20 GPA33 SLC6A19 BAAT CYP2C8 ANPEP C9
INHBC PON1 NHERF4 CDH17 GJB1 GUCA2A HSD17B6 SLC22A1 SI SLC10A2 CYP4A11 GUCY2C HPX CYP2E1 FETUB PAH PRR15L SLC17A4 CYP3A4 GPT BTNL8 TAT KRT20 SERPINA4 CYP2B6
C6 CDX1 CYP2D6 ORM2 FMO3 BHMT ACE2 MUC13 G6PC1 MEP1B UROC1 AKR7A3 SERPINF2 ALB ADH1A F11 ADH4 HNF4G CFHR2 TRIM15 CHP2 TMEM82 MBL2 MUC17 APOH
SLCO1B1 CFHR3 AOX1 HAO2 NAT2 AKR1C4 HGFAC SLC7A9 BAIAP2L2 F2 CYP2C19 F13B ANG CPO ACSM2B KNG1 CYP2J2 MST1 SLC23A1 ARG1 ENTPD8 ABCG5 DPEP1 CCL15-CCL14 TST
F7 CFHR1 ACSM2A PGLYRP2 TSPAN8 FABP2 VIL1 TMPRSS6 NAALADL1 ABCB11 PLS1 GLYCTK ANGPTL3 MUC3A GCGR ACE BHMT2 ACSM5 APOBEC1 ITIH3 SULT2A1 SLC13A2 HP ADGRG7 A1BG
APOA5 A1CF EHHADH ACSL5 SLC15A1 GSTA1 DGAT1 GUCA2B C8G DEFA6 C2 SERPIND1 AZGP1P1 SLC5A9 APCS KLKB1 GLYATL1 ACADS TM4SF20 AADAC MASP2 HPN GLYAT TMEM253 CAPN5
ZG16 C4BPA ISX IHH SERPINA11 APOC3 MTARC2 SEMA4G HABP2 SEC16B PTPRH REEP6 CPN2 HAAO SDCBP2 DHRS11 IGFALS APOF TFR2 SLC27A2 GNA11 HSD11B2 ADAMDEC1 ACOT12 HMGCS2
SLC10A1 MLXIPL CYP2A7 FABP6 SLC38A3 RBP2 APOC4-APOC2 GBP7 CGN SLC17A2 NLRP6 PLA2G2A HPD SLC22A10 APOC4 VNN1 NR1H4 DAO PROZ SERPINA10 PRODH2 SERPINA1 MYO15B ASGR1 FGA
ORM1 MAOA PPP1R14D ITLN2 ASPG CYP3A5 MYH14 SAA4 TMEM176A CYP4F3 FMO5 SHMT1 ABCC6 GCKR HHLA2 SLC9A3 APOC1 DIO1 HEPH EPHX2 VTN TTC36 ECHDC2 REG4 ASGR2
MGAM C5 PLGLB2 EPHX1 HYAL1 CLDN15 MST1P2 ALDH8A1 SPINK4 CFB CFHR5 HSD17B13 DMGDH MGAT4B ANO9 TUBAL3 RAB17 PIPOX FAM3D TTC38 SGK2 CIDEB CFHR4 MTMR11 ACOX1
